Acomys ignitus: curated Gene Ontology annotations
Source: UniProt-GOA
Evidence codes: ISS sequence or structural similarity

mitochondrial inner membrane (cellular component, GO:0005743)
- MT-CO2 (Cytochrome c oxidase subunit 2): located in, ISS

respiratory chain complex IV (cellular component, GO:0045277)
- MT-CO2: part of, ISS

cytochrome-c oxidase activity (molecular function, GO:0004129)
- MT-CO2: enables, ISS; contributes to, ISS
